double-strand break repair (GO:0006302)
Caenorhabditis elegans, WormEnrichr library GO Biological Process AutoRIF Predicted zscore

Set type: genes predicted for the term from their co-expression with genes already linked to it

Genes (200):
aap-1, aka-1, alg-5, ani-2, apc-1, aspm-1, asps-1, athp-2, B0001.2, bath-2, bath-30, bath-34, bath-7, brf-1, C08F8.3, C09D4.4, C13G5.2, C16C8.12, C27D9.1, C27F2.7, C28A5.1, C30G12.6, C50B6.3, C50E3.5, C50F2.2,
cas-2, cdc-25.1, cdk-11.1, cec-10, cep-1, citk-2, clk-2, coh-3, coh-4, cpb-3, cpg-4, D1044.6, deps-1, dna-2, dog-1, dom-3, drp-1, drsh-1, dsb-2, dscc-1, duo-1, duo-3, egc-2, egg-3, ego-1,
eri-1, exo-1, F26G1.1, F45F2.10, F46B6.5, F52C6.3, F55A11.4, F56D2.2, F57C9.4, fan-1, fbxa-206, fcd-2, fem-3, fsn-1, gei-14, gla-3, gld-3, gldr-2, glh-3, glp-1, gon-14, gon-4, gsox-1, H04D03.2, har-2,
herd-1, heri-1, him-1, him-17, hira-1, hpo-40, hpr-17, hrpk-2, hsr-9, htp-3, ints-11, ints-2, ints-4, ints-7, inx-14, isw-1, K05C4.4, K09E3.7, K12D12.5, klp-19, lex-1, lotr-1, M01F1.8, M116.5, madf-6,
mbtr-1, meg-2, meg-4, memi-1, mes-4, met-2, mex-5, mip-1, mip-2, mre-11, msh-2, msh-5, msh-6, mut-7, nefr-1, nfx-1, nish-1, nmy-2, nop-1, nos-1, npp-10, npp-15, npp-6, nrde-1, ntl-2.2,
oops-1, orc-1, orc-4, pash-1, pgs-1, pid-5, plk-1, pold-1, pole-1, polq-1, puf-8, R06C7.2, R07B7.2, R119.1, R11D1.1, rad-50, rad-51, rad-54.L, rcor-1, rev-3, rga-3, rmh-1, rod-1, rpap-2, rrf-3,
rtel-1, scc-1, secs-1, set-24, set-5, sin-3, slfl-3, smc-4, smc-5, smc-6, smgl-2, snpc-1.2, snpc-1.4, snpc-4, spd-2, spd-5, sumv-1, sun-1, syp-5, T10E9.2, T11G6.5, T12C9.7, T13F2.6, T24D1.2, T26A5.2,
tbc-2, tbcd-1, tim-1, usp-46, uvs-1, W05F2.6, wago-1, wee-1.3, wrn-1, xnd-1, xpf-1, Y37H2A.18, Y50D4A.1, Y57A10A.1, Y57A10A.4, Y57A10A.5, ythc-2, zif-1, zim-2, zim-3, zipt-7.1, ZK973.1, ztf-1, ztf-8, zyg-9
